Organism: Rattus norvegicus
Source: Gene Ontology annotations
Aspect: biological process
Evidence codes: IEA electronic annotation; ISO sequence orthology

Genes annotated directly (4):
- Prox1 (prospero homeobox 1): involved in, IEA; ISO
- Mir33 (microRNA 33): involved in, ISO
- Fgf19 (fibroblast growth factor 19): acts upstream of or within, ISO | involved in, IEA; ISO
- Malrd1 (MAM and LDL receptor class A domain containing 1): acts upstream of or within, ISO

GO term: negative regulation of bile acid biosynthetic process
Any process that stops, prevents, or reduces the frequency, rate or extent of the chemical reactions and pathways resulting in the formation of bile acids.
Identifier: GO:0070858
Synonyms: down regulation of bile acid biosynthetic process; down-regulation of bile acid biosynthetic process; downregulation of bile acid biosynthetic process; negative regulation of bile acid anabolism; negative regulation of bile acid biosynthesis; negative regulation of bile acid formation
Parent terms: is a negative regulation of steroid biosynthetic process; is a negative regulation of small molecule metabolic process; is a regulation of bile acid biosynthetic process
Regulates: negatively regulates bile acid biosynthetic process
